# Glucose 6 phosphate dehydrogenase deficiency

Organism: Homo sapiens
Source: Enrichr library Rare Diseases GeneRIF ARCHS4 Predictions
Set type: genes associated with a disease
Resource: https://www.ncbi.nlm.nih.gov/gene/about-generif

Genes (200):
ARG1, SELENOP, TYMP, ALB, FMO3, LILRB1, CYP2E1, UGT2B4, VNN1, SAA4, ADH6, F13B, ABCG8, CFHR5, APOC2, UNC93B1, CYP2D6, CYP27A1, HRG, THEMIS2, C3, CREG1, OTC, CYP2C8, OSCAR,
STAT5A, ITIH3, LGALS9, AQP9, FGA, FCGRT, LITAF, SEC16B, SECTM1, MX2, AKR1C4, CD4, ACSL1, HPR, SLC22A7, C4A, SIGLEC9, NPL, RP4-608O15.3, ORM2, UGT2B7, TCIRG1, SIGLEC1, LRG1, SQOR,
AP5B1, FGB, CYP2C9, ICAM1, IL6R, TMEM127, TNFRSF14, PLG, SERPINF2, SERPINA1, ADGRE2, F9, RP5-966M1.6, ARAP1, RNF19B, CFB, TAP1, MAN2B1, OGFR, SERPINA4, ANGPTL3, C3P1, C5, DHX58, RHOG,
MYO9B, MGAT1, SLC38A3, ITIH1, ADH1A, ACAA1, IRF1, PAH, MPP1, PRKCD, SLC22A1, ANG, LILRB3, UGT2B10, PILRA, TNFRSF1B, MAT1A, CFHR2, F11, MBL2, GRN, STXBP2, CYP4F2, FTCD, ACSM5,
HSD17B6, C8B, AMPD3, TDO2, APOA5, LAPTM5, TRIM25, AGXT, ITGAX, C6, DPYS, ADORA2A, SBNO2, INHBC, AFM, HCLS1, STK40, ARHGAP27, BLVRB, C1RL, MTND4P20, RXRA, SPI1, AMBP, CTDSP1,
PROC, CYP4F3, APOH, APOL6, ORM1, BHMT2, SDS, TNIP1, C5AR1, ITIH4, HLA-A, GBP2, SERPINC1, ZC3H12A, STAT6, BAAT, BCL3, SLC43A2, APOC4-APOC2, ELF4, ARRB2, FGL1, NR1I2, KNG1, EHD1,
EHBP1L1, TOM1, HGD, GLYCTK, NR1H4, CYP8B1, TRAF1, HP, LYN, C4BPA, CEBPB, CYP4A11, MAP2K3, HAO1, VTN, CTSZ, APOC1, CYTH4, TFR2, NINJ1, NCF2, C2, TMBIM1, ABCB4, CPB2,
CTSS, C8A, NFKB2, HPX, MOB3C, PIK3R5, ASGR2, APOBR, SLC2A2, UGT1A4, FURIN, HPD, TNFAIP2, STX11, IL10RA, LILRB2, TLR2, SLC15A3, PIK3AP1, SMAP2, F7, VASP, CCR5, CD68, HCK
